Organism: Schizosaccharomyces pombe
Source: Gene Ontology annotations
Aspect: biological process
Evidence codes: IBA biological aspect of ancestor

Genes annotated directly: involved in, IBA (6):
- pus2 (tRNA pseudouridine synthase Pus2)
- deg1 (tRNA-pseudouridine synthase)
- pus4 (tRNA pseudouridine synthase)
- pus1 (tRNA/U2 snRNA pseudouridine synthase Lsp1)
- cbf5 (pseudouridylate synthase Cbf5)
- pus3 (tRNA pseudouridine synthase)

GO term: mRNA pseudouridine synthesis
The intramolecular conversion of uridine to pseudouridine in an mRNA molecule.
Identifier: GO:1990481
Synonyms: mRNA pseudouridylation
Parent terms: is a pseudouridine synthesis; is a mRNA modification
